Organism: Homo sapiens
Source: ChEA3 tissue library, ovary
Content: genes co-expressed with the factor in samples of this tissue

Co-expressed genes (300):
OSBPL8, SF3B1, ZNF644, SCYL2, DDX6, ZNF148, ZMYM4, PPP4R2, MOB1A, TRAPPC8, CREB1, GABPA, HCFC2, AGFG1, SP3, SETX, ARL5A, ERBIN, RBM27, ZNF451, COPB1, PIK3C2A, WAPL, PDS5A, FHIP2A,
ZMYM2, RYK, EEA1, HLTF, MANEA, CFAP97, SMARCAD1, TMTC3, ZFR, FOXN2, RNF138, ZMPSTE24, ZBTB33, GPBP1, SCAMP1, ZMYM1, ZNF322, YES1, MORC3, ZNF292, SPAST, ZNF680, CGGBP1, DNAJC21, API5,
CUL5, CAND1, CEP97, CAB39, TWF1, XRN2, FBXL4, ITCH, GPBP1L1, TRIP12, CTNNB1, ZNF107, LIN7C, NDC1, SPART, HNRNPLL, SPTY2D1, PPP2R3A, PPP4R3A, PPHLN1, VEZT, MSH3, MTDH, ZFYVE16, ZZZ3,
H1-2, RYBP, FBXO30, FBXL3, ZDHHC20, MIER1, PTAR1, CNOT7, RMP64, FRS2, CIBAR1, UBA6, IBTK, JMJD1C, CAPN7, SKIC3, BLTP3B, EIF1AX, CLTC, XRCC5, UBE2D3, IMPACT, KTN1, DPY19L4, ARL5B,
XPO1, CEP295, BNIP2, MAN1A2, TOP2B, OMA1, DSG2, LYSMD3, ZYG11B, U2SURP, COPB2, ZDHHC2, SUB1, CCNC, PDCD10, NUP58, DDX50, SHOC2, ZFYVE9, UFL1, ARHGAP12, MAP9, TBK1, TRIT1, ATG5,
POLR2B, RNF11, AFTPH, ZBTB41, ICE1, MSL2, PBRM1, PTBP3, PAIP1, MED23, PIK3R4, MFN1, G2E3, MARCHF7, CUL3, PIK3CA, TRAPPC11, MFF, RICTOR, FASTKD2, PRKRA, SLC71A1, STAG2, PDCD6IP, GOPC,
RPAP3, NRIP1, WASHC4, USP1, ZBTB1, PHIP, SMC5, ERGIC2, RBBP9, UHMK1, RLIM, ALG6, NPAT, FAM204A, CEP70, PKN2, CAPRIN1, NCKAP1, ZNF845, TMEM260, SNX4, ATP11B, PCM1, ELF2, SEPTIN2,
TTC3, OXR1, RIOX2, ROCK2, NEDD1, CARNMT1, TMED2, CCNT2, TMED7, SUCO, CDK17, LMBRD2, UBE2Q2, SAMTOR, PRPF40A, GNAI3, RAB22A, EXOC5, MYNN, YTHDF3, MAP4K3, ZBTB44, PHF6, SKIL, SLK,
ZC3H11A, LIMS1, RAD17, DCLRE1A, SLC35A5, QSER1, ANKIB1, ASCC3, LARP4, BBS10, NUP155, MOSPD2, AQR, ATP2B1, B3GNT2, OPA1, RWDD4, APPL1, ELMOD2, SOCS6, ASNSD1, PCNP, TDRD7, STXBP3, GOLGA4,
PRKAA1, MOB4, RIF1, ARHGAP5, DHX40, SLC30A9, LMAN1, CRNKL1, EDEM3, DCUN1D1, HIPK3, RASA2, SLAIN2, FAR1, ZNF24, SLMAP, MSH2, BMPR1A, IPO11, VCPIP1, SNRK, NMD3, DNAJB14, ZBTB11, STAG1,
MED13, INTS8, FYTTD1, SOCS4, RARS1, PLLP, SMC2, PAWR, WDFY1, GTF2I, RHOT1, ARMC8, WDR89, ABCD3, ATP2C1, LIN54, ZNF184, POT1, MIB1, BBX, PPP2R5C, MMADHC, TRAK2, TRMT1L, AASDH,
TOMM70, RAB3GAP2, SOCS5, ZBTB6, UBE3A, ANO6, MSANTD4, EEF1AKMT2, CDC42, SBNO1, PJA2, SLC25A24, RAB14, XPO4, ZMYM6, TM9SF3, TRUB1, QKI, VEZF1, MTREX, TIA1, NCOA4, DNM1L, USP47, RPS8

Transcription factor: RLF (RLF zinc finger)
